Organism: Mus musculus
Source: Gene Ontology annotations
Aspect: biological process
Evidence codes: IEA electronic annotation; IGI genetic interaction; IMP mutant phenotype; ISO sequence orthology

Genes annotated directly (7):
- Foxf1 (forkhead box F1): involved in, IEA; ISO
- Nfia (nuclear factor I/A): acts upstream of or within, IMP PMID:17530927
- Nphp3 (nephronophthisis 3 (adolescent)): involved in, IEA; ISO
- Pax2 (paired box 2): involved in, IMP PMID:17881463
- Sox17 (SRY (sex determining region Y)-box 17): involved in, IEA; ISO
- Sox9 (SRY (sex determining region Y)-box 9): acts upstream of or within, IGI with Tbx18 PMID:20881014
- Tbx18 (T-box18): acts upstream of or within, IGI with Sox9 PMID:20881014 | involved in, ISO

Further genes annotated to more specific terms (12):
- Aldh1a2 (aldehyde dehydrogenase family 1, subfamily A2)
- Bmp4 (bone morphogenetic protein 4)
- Emx2 (empty spiracles homeobox 2)
- Gata3 (GATA binding protein 3)
- Lhx1 (LIM homeobox protein 1)
- Lzts2 (leucine zipper, putative tumor suppressor 2)
- Mecom (MDS1 and EVI1 complex locus)
- Osr1 (odd-skipped related transcription factor 1)
- Ret (ret proto-oncogene)
- Six1 (sine oculis-related homeobox 1)
- Sox8 (SRY (sex determining region Y)-box 8)
- Tshz3 (teashirt zinc finger family member 3)

GO term: ureter development
The process whose specific outcome is the progression of the ureter over time, from its formation to the mature structure. The ureter is a muscular tube that transports urine from the kidney to the urinary bladder or from the Malpighian tubule to the hindgut.
Identifier: GO:0072189
Parent terms: is a tube development; is a animal organ development; part of renal system development
Child terms with annotated genes: ureter maturation (4); ureter urothelium development (2); ureter smooth muscle development (3); ureter morphogenesis (9)
